Disease: nephronophthisis 3
Species: Rattus norvegicus
Database: Alliance of Genome Resources disease annotations
Description: A nephronophthisis that has material basis in homozygous or compound heterozygous mutation in the NPHP3 gene on chromosome 3q22.
Identifier: DOID:0111114
Synonyms: adolescent nephronophthisis; NPH3; NPHP3
Parent terms: is a nephronophthisis
Evidence codes: IEA electronic annotation

Associated genes (1):
- Nphp3 (nephrocystin 3): implicated via orthology, IEA based on NPHP3 (Hsa), Nphp3 (Mmu)
